neurogenic bladder
Homo sapiens, Rat Genome Database disease ontology annotations

Dysfunction of the URINARY BLADDER due to disease of the central or peripheral nervous system pathways involved in the control of URINATION. This is often associated with SPINAL CORD DISEASES, but may also be caused by BRAIN DISEASES or PERIPHERAL NERVE DISEASES.

Identifier: DOID:12143
Synonyms: Atonic Neurogenic Bladder; Bladder Neurogenesis; Neurogenic Bladder Disorder; neurogenic bladder disorders; Neurogenic Dysfunction of the Urinary Bladder; neurogenic urinary bladder
Parent terms: is a bladder disease; is a Neurologic Manifestations
Child terms with annotated genes: BLADDER DYSFUNCTION, AUTONOMIC, WITH IMPAIRED PUPILLARY REFLEX AND SECONDARY CAKUT (1)
Evidence codes: EXP inferred from experiment; IAGP association of genotype and phenotype; IEP expression pattern; ISO sequence orthology

Genes annotated directly (16):
- ALG1 (ALG1 chitobiosyldiphosphodolichol beta-mannosyltransferase): IAGP from ClinVar PMID:17576681; IAGP from ClinVar PMID:25741868
- BASP1 (brain abundant membrane attached signal protein 1): IAGP from ClinVar
- CAMK2B (calcium/calmodulin dependent protein kinase II beta): IAGP from ClinVar
- CHRM2 (cholinergic receptor muscarinic 2): EXP from CTD PMID:20624991
- COL6A1 (collagen type VI alpha 1 chain): IAGP from ClinVar PMID:25741868
- DYNC1H1 (dynein cytoplasmic 1 heavy chain 1): IAGP from ClinVar PMID:10862709
- EBF3 (EBF transcription factor 3): IAGP from ClinVar PMID:28017373
- FA2H (fatty acid 2-hydroxylase): IAGP from ClinVar PMID:25741868
- KIF1A (kinesin family member 1A): IAGP from ClinVar PMID:25265257
- MPO (myeloperoxidase): IAGP from ClinVar PMID:15108282
- NGF (nerve growth factor): IEP PMID:23301927 | treatment, ISO PMID:22220508
- NUS1 (NUS1 dehydrodolichyl diphosphate synthase subunit): IAGP from ClinVar PMID:25741868
- PITX2 (paired like homeodomain 2): IAGP from ClinVar PMID:28492532
- PRPS1 (phosphoribosyl pyrophosphate synthetase 1): IAGP from ClinVar
- RELN (reelin): IAGP from ClinVar PMID:25741868
- ZNF469 (zinc finger protein 469): IAGP from ClinVar PMID:25741868

Further genes annotated to more specific terms (1):
CHRNA3
